Organism: Drosophila melanogaster
Source: FlyBase phenotype annotations (phenotypic class, or the anatomical structure affected)

Genes whose perturbation gives this phenotype (35):
- Act5C (Actin 5C): Act5C<BG01299> PMID:19519879
- bun (bunched): bun<G12085> PMID:19328837; bun<M15> PMID:19328837; bun<G12937> PMID:19328837
- Cdc42 (Cell division cycle 42): Cdc42<2> (adult stage) PMID:26801180
- CG13377 (uncharacterized protein): CG13377<BG01596> PMID:19519879
- CG32572 (uncharacterized protein): CG32572<BG01683> PMID:19519879
- CG3638 (uncharacterized protein): Motor<BG00376> PMID:19519879
- DAAM (Dishevelled Associated Activator of Morphogenesis): DAAM<Ex1> PMID:26180192; DAAM<Ex4> PMID:26180192; DAAM<Ex4> (adult stage) PMID:26801180; 1 more
- dac (dachshund): dac<3> PMID:15818552; dac<3> (somatic clone) PMID:10821764
- drl (derailed): drl<R343> PMID:9767102; drl<P1> PMID:9767102; drl<2> PMID:9767102; 2 more
- Dscam1 (Down syndrome cell adhesion molecule 1): Dscam1<18> (cell non-autonomous, somatic clone) PMID:11856530; Dscam1<18> (somatic clone) PMID:11856530
- dsh (dishevelled): dsh<1> PMID:26180192; dsh<1> (adult stage) PMID:26801180
- eas (easily shocked): eas<2> PMID:15766757; eas<unspecified> PMID:11691997; eas<unspecified> PMID:15143285; 4 more
- Ephrin (ephrin): Ephrin<KG09118> PMID:16613832
- Fas2 (Fasciclin 2): Fas2<EB112> PMID:17394600
- Fmr1 (Fragile X messenger ribonucleoprotein 1): Fmr1<Δ83M> PMID:15215302; Fmr1<EP3517> PMID:15215302; Fmr1<Δ50M> (adult stage) PMID:28793261; 1 more
- FoxP (Forkhead box P): FoxP<del> PMID:30753188
- Git (G protein-coupled receptor kinase interacting ArfGAP): Git<ex21C> PMID:25792865
- inc (insomniac): inc<mw> PMID:23055946; inc<f00285> PMID:23055946
- kis (kismet): kis<LM27> (adult stage, somatic clone) PMID:20716578
- Nab2 (Nuclear polyadenosine RNA-binding 2): Nab2<ex3> PMID:34791182; Nab2<ex3> PMID:25980665; Nab2<ex3> PMID:38985523; 1 more
- neur (neuralized): neur<BG02542> PMID:18562639; neur<BG02391> PMID:18562639
- PsGEF (Protostome-specific GEF): PsGEF<Δ21> PMID:19422675; PsGEF<Δ21> (somatic clone) PMID:19422675
- Ptpmeg (Protein tyrosine phosphatase Meg): Ptpmeg<1> PMID:17138662
- Sema5c (Semaphorin 5c): Sema5c<BG01245> PMID:17435226
- sgl (sugarless): sgl<BG01214> PMID:19519879
- sick (sickie): Nav<Δ> (somatic clone) PMID:25411210; Nav<Δ> PMID:25411210
- sle (slender lobes): sle<057> PMID:15848394
- ssh (slingshot): ssh<1-63> PMID:25411210
- Tao (Tao): Tao<EP1455> PMID:21248138
- tap (target of Poxn): tap<Gal4> (adult stage) PMID:27385016
- tum (tumbleweed): tum<347> PMID:15738386
- twf (twinfilin): twf<110> PMID:20410372; twf<102> PMID:20410372; twf<EP3701> PMID:20410372
- Ube3a (Ubiquitin protein ligase E3A): Ube3a<unspecified> PMID:25935478
- Vap33 (VAMP-associated protein 33kDa): Vap33<Δ448> (pupal stage) PMID:18555774; Vap33<Δ20> (pupal stage) PMID:18555774
- Wnt5 (Wnt oncogene analog 5): Wnt5<400> PMID:25981040

Phenotype: adult mushroom body alpha-lobe
Subregion of the adult mushroom body vertical lobe (Ito et al., 2014). It is composed of the vertical branches of alpha/beta Kenyon cells (Ito et al., 2014).
Identifier: FBbt:00110657
Synonyms: adult alpha-lobe; alpha L; alpha-lobe of adult mushroom body
Parent terms: is a synaptic neuropil subdomain; is a mushroom body neuropil subdivision; part of vertical lobe of adult mushroom body
